Organism: Mus musculus (genes given as human orthologs)
Source: Harmonizome dataset SILAC Phosphoproteomics Signatures of Differentially Phosphorylated Proteins for Drugs
Set type: drug perturbation
Association: protein-drug associations by differential phosphorylation of protein following treatment of cells with drug
Measurement: protein phosphorylation by SILAC

Decreased phosphorylation (103):
ADAMTS4, AHNAK2, ANKRD34B, ANKRD50, APBB2, APLF, ARHGAP28, ARHGAP44, ARL14EP, BCL10, BNIP3, BORCS6, C1orf35, CAMLG, CDH11, CLDN15, COG3, COMT, CRB1, CRYBG1, DNAAF1, DVL3, ERRFI1, EXOC7, FAM8A1,
FCN1, FLT4, FOXD4, FOXP1, GLB1L, HSPA12B, IER3, IGHMBP2, IL1RAPL2, INTS11, INVS, IRF3, KARS1, KIF1A, KLHL25, LCA5, LIMK1, LSP1, MAGI1, MAPK7, MARCHF7, MAST3, MAST4, MCM9, MPP2,
MTSS1, MYOD1, NFIX, NISCH, PANK1, PBX1, PDLIM4, PLCB4, PLPP6, PRMT2IP, PRR5, PTOV1, PTPN21, RBSN, REEP2, RGS3, RHBDF1, RIN2, SEC24D, SEL1L3, SEPTIN7, SEPTIN9, SHROOM4, SMPD3, SMTNL2,
SNX8, SPATA13, SPATA6, SPINDOC, STEAP1, STK11, SWI5, SYDE2, TAF1, TARS1, TBC1D1, TEKTL1, TFE3, TRAPPC10, TTC7B, UBXN1, UGDH, UPRT, UTP15, VCP, VSX1, WDR24, WT1, WWC2, ZFPM2,
ZHX2, ZNF516, ZNF521

Set: Rapamycin vs Ctrl Exp2 MEFs (Mouse) [21659605]
Study: PMID:21659605
